Organism: Mus musculus
Source: Gene Ontology annotations
Aspect: molecular function
Evidence codes: ISO sequence orthology

Genes annotated directly (1):
- Pcmt1 (protein-L-isoaspartate (D-aspartate) O-methyltransferase 1): enables, ISO

Further genes annotated to more specific terms (11):
Inmt, Tmt1b, Dnmt3a, Tmt1a, Mtr, Bhmt, Mgmt, Tmt1a3, Tpmt, Kmt2a, Bhmt2

GO term: S-methyltransferase activity
Catalysis of the transfer of a methyl group to the sulfur atom of an acceptor molecule.
Identifier: GO:0008172
Parent terms: is a methyltransferase activity
Child terms with annotated genes: methylated-DNA-[protein]-cysteine S-methyltransferase activity (1); thioether S-methyltransferase activity (1); thiopurine S-methyltransferase activity (1); methionine synthase activity (1); S-adenosylmethionine-homocysteine S-methyltransferase activity (1); thiol S-methyltransferase activity (3); betaine-homocysteine S-methyltransferase activity (2); S-methylmethionine-homocysteine S-methyltransferase activity (1); protein-cysteine methyltransferase activity (2)
